# LYS14 (Lys14p)

Organism: Saccharomyces cerevisiae
Source: TFLink, small- and large-scale evidence

Targets (7):
- LYS2 (L-aminoadipate-semialdehyde dehydrogenase)
- LYS9 (saccharopine dehydrogenase (NADP+, L-glutamate-forming))
- LYS12 (homoisocitrate dehydrogenase)
- LYS4 (homoaconitate hydratase LYS4)
- LYS21 (homocitrate synthase LYS21)
- LYS1 (saccharopine dehydrogenase (NAD+, L-lysine-forming))
- LYS20 (homocitrate synthase LYS20)
